N-glycan processing
Rattus norvegicus, Gene Ontology annotations

The conversion of N-linked glycan (N = nitrogen) structures from the initially transferred oligosaccharide to a mature form, by the actions of glycosidases and glycosyltransferases. The early processing steps are conserved and play roles in glycoprotein folding and trafficking.

Identifier: GO:0006491
Synonyms: N-linked glycoprotein maturation
Parent terms: is a glycoprotein biosynthetic process; part of protein N-linked glycosylation
Child terms with annotated genes: N-glycan processing to lysosome (1); endoplasmic reticulum N-glycan trimming (1)
Aspect: biological process
Evidence codes: IBA biological aspect of ancestor; IDA direct assay; IEA electronic annotation; ISO sequence orthology; ISS sequence or structural similarity

Genes annotated directly (11):
- Mgat4a (alpha-1,3-mannosyl-glycoprotein 4-beta-N-acetylglucosaminyltransferase A): involved in, ISS; ISO
- St8sia3 (ST8 alpha-N-acetyl-neuraminide alpha-2,8-sialyltransferase 3): involved in, IBA; IEA; ISO
- St8sia4 (ST8 alpha-N-acetyl-neuraminide alpha-2,8-sialyltransferase 4): involved in, IBA; ISO
- Pofut4 (protein O-fucosyltransferase 4): involved in, ISS; IEA; ISO
- St8sia2 (ST8 alpha-N-acetyl-neuraminide alpha-2,8-sialyltransferase 2): involved in, IBA; IEA; ISO
- Ganab (glucosidase II alpha subunit): involved in, IBA; IEA; ISO
- Pofut3 (protein O-fucosyltransferase 3): involved in, ISS; IEA; ISO
- Fut9 (fucosyltransferase 9): involved in, ISS; ISO
- Man2a1 (mannosidase, alpha, class 2A, member 1): acts upstream of or within, ISO | involved in, IDA PMID:1885615; IBA
- Fut8 (fucosyltransferase 8): acts upstream of or within, ISO | involved in, IEA
- Prkcsh (PRKCSH beta subunit of glucosidase II): involved in, ISO

Genes annotated directly: involved in, IBA (5):
- St8sia1 (ST8 alpha-N-acetyl-neuraminide alpha-2,8-sialyltransferase 1)
- Man2a2 (mannosidase, alpha, class 2A, member 2)
- Ganc (glucosidase, alpha; neutral C)
- St8sia5 (ST8 alpha-N-acetyl-neuraminide alpha-2,8-sialyltransferase 5)
- Engase (endo-beta-N-acetylglucosaminidase)

Further genes annotated to more specific terms (2):
Man1b1, Gnptab
